myotube differentiation involved in skeletal muscle regeneration
Bos taurus, Gene Ontology annotations

The process in which a relatively unspecialized cell acquires specialized features of a myotube cell. Myotube differentiation starts with myoblast fusion and the appearance of specific cell markers (this is the cell development step). Then individual myotubes can fuse to form bigger myotubes and start to contract. This process occurs as part of the process of skeletal muscle regeneration. Myotubes are multinucleated cells that are formed when proliferating myoblasts exit the cell cycle, differentiate and fuse.

Identifier: GO:0014908
Parent terms: is a myotube differentiation; part of skeletal muscle tissue regeneration
Child terms with annotated genes: myoblast fusion involved in skeletal muscle regeneration (3); myotube cell development involved in skeletal muscle regeneration (1)
Aspect: biological process
Evidence codes: ISS sequence or structural similarity

Genes annotated directly (1):
- TMEM182 (transmembrane protein 182): involved in, ISS

Further genes annotated to more specific terms (3):
- CD81 (CD81 molecule)
- CD9 (CD9 molecule)
- PTGFRN (prostaglandin F2 receptor inhibitor)
